sperm axoneme assembly
Caenorhabditis elegans, Gene Ontology annotations

The assembly and organization of the sperm flagellar axoneme, the bundle of microtubules and associated proteins that forms the core of the eukaryotic sperm flagellum, and is responsible for movement.

Identifier: GO:0007288
Parent terms: is a developmental process involved in reproduction; is a axoneme assembly; part of sperm flagellum assembly
Aspect: biological process
Evidence codes: IBA biological aspect of ancestor

Genes annotated directly (1):
- cfap-20 (Cilia- and flagella-associated protein 20): involved in, IBA
